Organism: Xenopus laevis
Source: Alliance of Genome Resources disease annotations
Evidence codes: IEA electronic annotation

Associated genes (2):
- jph2.L (junctophilin 2 L homeolog): implicated via orthology, IEA based on JPH2 (Hsa)
- jph2.S (junctophilin 2 S homeolog): implicated via orthology, IEA based on JPH2 (Hsa)

Disease: dilated cardiomyopathy 2E
A dilated cardiomyopathy that is characterized by neonatal or early childhood onset of dilated cardiomyopathy, with rapid progression to cardiac failure and death unless patients undergo cardiac transplantation and that has material basis in homozygous or compound heterozygous mutation in the JPH2 gene on chromosome 20q13.
Identifier: DOID:0081161
Synonyms: CMD2E
Parent terms: is a autosomal recessive disease; is a dilated cardiomyopathy
